Organism: Sus scrofa
Source: Gene Ontology annotations
Aspect: biological process
Evidence codes: IEA electronic annotation

Genes annotated directly (1):
- SMAD7 (SMAD family member 7): involved in, IEA

GO term: beta-catenin destruction complex disassembly
The disaggregation of a beta-catenin destruction complex into its constituent components.
Identifier: GO:1904886
Synonyms: APC-Axin-1-beta-catenin complex disassembly; Axin-APC-beta-catenin-GSK3B complex disassembly; BDC disassembly; beta-catenin degradation complex disassembly; dissociation of beta-catenin degradation complex
Parent terms: is a protein-containing complex disassembly; part of canonical Wnt signaling pathway
